PRR14 (Homo sapiens): relations recorded in curated interaction databases

PRR14 interacts with APP (BioGRID) [PMID 21244100, 21832049]; C3orf52 (BioGRID) [PMID 33961781]; C6orf141 (IntAct/BioGRID) [PMID 28514442]; CBX1 (IntAct/BioGRID) [PMID 26496610, 27705803, 28514442, 33961781, 35271311]; CBX3 (IntAct/BioGRID) [PMID 27705803, 32296183, 33961781, 34079125]; CBX5 (IntAct/BioGRID/HPRD) [PMID 16189514, 20562864, 27705803, 28514442, 31515488, 32296183 and 1 more]; CCT8L2 (BioGRID) [PMID 33961781]; CELA1 (IntAct/BioGRID) [PMID 28514442]; CRK (IntAct/BioGRID) [PMID 35044719]; CTDSP2 (IntAct/BioGRID) [PMID 26186194, 28514442, 33961781]; EDEM2 (BioGRID) [PMID 33961781]; EEF1AKMT2 (BioGRID) [PMID 33961781]; EGFR (BioGRID) [PMID 28065597]; ELAVL1 (BioGRID) [PMID 19322201]; HNF4A (BIND) [PMID 14988562]; KCNE3 (BioGRID) [PMID 33961781]; LMNA (BioGRID) [PMID 32344865, 34079125]; LYPD4 (IntAct/BioGRID) [PMID 28514442]; MAN2B2 (IntAct/BioGRID) [PMID 28514442, 33961781]; NCAPH2 (BioGRID) [PMID 33961781]; PNMA2 (BioGRID) [PMID 33961781]; PPP2CA (IntAct/BioGRID) [PMID 19156129, 28514442, 33961781]; PPP2CB (IntAct/BioGRID) [PMID 19156129, 26186194, 28514442, 33961781]; PPP2R1A (IntAct/BioGRID) [PMID 19156129, 26496610, 28330616, 28514442, 33961781]; PPP2R1B (IntAct/BioGRID) [PMID 28514442, 33961781].
PRR14 interacts with PPP2R5A (IntAct/BioGRID) [PMID 28514442, 33961781]; PPP2R5C (IntAct/BioGRID) [PMID 28514442, 33961781]; PPP2R5D (IntAct/BioGRID) [PMID 28514442, 33961781]; PPP2R5E (IntAct/BioGRID) [PMID 28514442, 33961781]; QKI (BioGRID) [PMID 33961781]; RIGI (BioGRID) [PMID 32513696]; S100A2 (BioGRID) [PMID 33961781]; SH3BP4 (IntAct/BioGRID) [PMID 18654987]; SH3GL2 (IntAct/BioGRID) [PMID 21900206]; SOX2 (BioGRID) [PMID 34732716]; SPINT2 (IntAct/BioGRID) [PMID 26186194, 28514442, 33961781].